# cytosolic transport

Organism: Danio rerio
Source: Gene Ontology annotations
Aspect: biological process
Evidence codes: IEA electronic annotation

The directed movement of substances or organelles within the cytosol.

Genes annotated directly (1):
- vps53 (VPS53 subunit of GARP complex): involved in, IEA

Further genes annotated to more specific terms (38):
ankfy1, ap1ar, bet1l, dennd5a, dop1a, dop1b, evi5a, heatr5a, heatr5b, kif1ab, leprot, prepl, rab14l, rab41, rab9b, si:dkey-82f1.1, slc66a2, snx1a, snx6, snx8a, snx8b, sort1a, sort1b, sys1, tbc1d23,
tbc1d5, trappc2, trappc2l, vps26a, vps26b, vps26bl, vps29, vps35, vps50, vps51, vps52, vti1a, washc1

Identifier: GO:0016482
Parent terms: is a intracellular transport
Child terms with annotated genes: Golgi to endosome transport (7); retrograde transport, endosome to Golgi (32); Golgi to lysosome transport (1); dense core granule transport (1)
